Organism: Homo sapiens
Source: Enrichr library DepMap WG CRISPR Screens Broad CellLines 2019
Set type: genes whose CRISPR knockout reduces the fitness of a cancer cell line
Resource: https://depmap.org/

Genes (596):
RC3H1, SPICE1, MTHFD1, ACTR5, HCRTR1, UQCC2, MRPL1, DLST, PPP1R3E, COG6, DNAJA1, CEP68, DAZAP1, DNAJB11, ERCC8, HSP90AB1, H2AC18, MED27, MAN1A2, KNTC1, HNRNPUL2, RAD50, FANCA, HNRNPA0, ZEB2,
ERCC6, STIP1, CEBPA, MBOAT4, PCM1, MED23, IRS2, SNRPB2, RAD54L, GTPBP8, TAF4, DPPA2, AFF1, PFAS, ARID3A, PABIR1, TEAD3, SUPT3H, CTU1, POLE4, TWF1, SLC16A5, EP300, POC1A, PPP1R14B,
MAP3K7, RELA, ZNF506, GPATCH8, PMM2, KCND3, SEPHS1, TAF1A, SLC25A1, MRPL44, COX11, KMT2B, ZBED4, SMARCC1, RHNO1, DPH1, DSCC1, CHTF18, WDR83, RNASEH2A, OR2A4, LCE1E, ALAS1, FH, CLCC1,
RB1CC1, VPS39, METTL23, GIGYF2, CARS2, POLR1G, OVCA2, DNMT1, AMPD3, PTCD1, NDUFB3, IFT140, SAP130, ABT1, H2AC14, EIF4EBP1, BRMS1, MED13L, CBFB, SREK1, SP3, UBN1, PRAMEF17, ARMC5, BTAF1,
RBSN, SHARPIN, LDLR, KRTAP10-11, WDR48, KCNK4, CPAMD8, OXSM, BAZ1B, PDXK, LIPT1, MRPL24, TEFM, LRP8, NDUFS3, SLC25A13, DDA1, KIF20A, GFPT1, CTBP2, MT2A, LRWD1, TIPRL, GLRX3, HAX1,
TRIM28, DCPS, MRPL23, BRD9, YWHAE, SLX4, MEIS1, PTP4A2, HMBS, NUP188, AP1G1, PRCC, DHX29, UVSSA, EHMT2, TPM4, DTX2, LIG1, GATAD2A, AAAS, KRTAP5-1, SNRPA, NUP37, STEAP3, MRPL58,
MED16, SLC25A19, SUDS3, USP17L5, RREB1, OGA, GTF2F1, TNS2, MEAF6, FAM13B, MED31, TBP, MTERF4, SRM, RNF31, MGAT1, ZNF592, RFWD3, ARID4B, RAB7A, DPPA5, COX18, KAT7, CABIN1, CMAS,
KMT2D, SS18, ABCG1, GTF2H5, SYNCRIP, ACLY, VPS72, TADA1, OR5L2, TRIP6, MAPK14, TRUB2, BRPF1, RIPK1, XPR1, KRTAP10-9, KRTDAP, NEMF, TYMS, VDAC2, OGFR, CWC25, IGFLR1, CDIN1, EXOC6,
NPIPA5, CLK2, NPIPB6, CTDSP2, RMND5A, TPK1, SGCE, KRTAP5-9, PCSK9, DHFR2, TNFAIP3, LARP1, DNAJB6, CHST4, DOT1L, ATG9A, MAML1, MRPL37, TOX4, NDUFA10, HNRNPA1L2, DDN, NDUFS8, COX19, DAXX,
TOPORS, FAM193B, MIMS1, HSPA8, MRPS2, GPI, GET4, NMNAT1, TTC14, PCNX3, MED15, GPR179, CCND3, CDH5, FANCL, DHX35, WASHC3, BRIP1, ZNF629, KMT5A, LIPT2, TRNAU1AP, ATMIN, SUB1, HERC2,
NBPF15, RER1, H3C11, IBA57, GNAQ, RPUSD3, TBL1XR1, PPCS, VPS45, RAB11A, TMEM208, RAB10, RPUSD4, ZNF133, STN1, FIS1, ZBTB2, SSB, BPTF, SCLY, MTCH2, FAAP100, FANCM, NCOR2, FANCI,
SYVN1, FANCF, POLE3, SPAG5, COX14, BRD1, OTX1, COMT, FANCG, JPH4, GPR61, SET, KCTD10, NCOA4, DHX30, KDSR, ARID1B, LTBP3, PIGB, SLC3A2, GAS2L2, ERCC1, SP2, BCL2, ACD,
MXRA7, MAEA, ARID5A, USH1G, PIK3CD, TREML2, SENP1, ESPN, PPCDC, WDR59, CBLN1, PACS1, NAMPT, DIDO1, ARHGAP45, SRSF5, GTSE1, TRIT1, IGSF3, TIGD1, RANBP3, PSMF1, HNRNPA2B1, MRPL11, KXD1,
DENND4A, OGFOD1, LAMTOR1, IQCF1, SH3PXD2A, KEAP1, HLCS, PHF10, PARN, AMD1, CASC3, RAD1, DCAF15, ZMIZ1, COA5, JADE2, INTS12, SCAF8, ATP1B3, ALG12, FLT3, RBM4, GART, SLC20A1, RBM33,
VPS54, TRAF2, FECH, BRSK2, ADNP, RERE, NEUROG3, QRICH1, ATP13A1, HEATR3, ALAD, MEF2C, FBXW12, RUNX2, VPS8, PRPF39, RAVER1, LDLRAP1, ZBTB7A, CCDC144NL, MTG1, SOS1, SOX15, TAF6L, DDX39B,
H2BC18, ASF1B, MLX, MRPL47, SCYL1, POLQ, PTAR1, RFC1, SP1, MARCHF5, MORF4L1, CMIP, CYP4F11, FANCE, OGDH, GTF2I, TMEM240, NCLN, ISCA1, EEF1E1, MATR3, GCSH, COXFA4, RPS10, CAD,
STK11, GOLGA6L6, GTF3C3, KIF2C, DDX39A, CAND1, CD2BP2, RANBP1, SMARCD1, UXS1, H2BC3, ACACA, PTDSS1, DLD, NDUFS1, JMJD1C, FAAP24, XPOT, PUS3, GGT1, SERF2, HNRNPA1, TAF13, RBX1, ZFR,
GCLC, YTHDF2, COX16, FBXW11, GIGYF1, GLS, MTRFR, TRIM49C, UMPS, ADSS2, RFK, TYW1B, LSM10, CDK13, KGD4, KRTAP9-4, ZDHHC7, MRPS15, ATAD3A, FANCC, NME5, KDM1A, TRMT6, LPAR2, COX20,
RNASEH1, TRADD, MRPL22, SMARCA5, ELOVL1, CS, TMEM82, SLC35A1, DPF2, WIZ, KIF18B, NCOA5, RBM23, MRM2, PLEKHN1, SCAF1, ATP6V0D1, SLC5A3, FUBP1, ELOF1, CHTOP, PDZK1IP1, COA6, KCNA10, ELOA,
BRD2, BCL11A, COX6B1, CLK3, MED24, MDH2, DET1, PSIP1, CTC1, RNF123, NDUFB7, EBF1, MSI2, FTH1, COQ7, ZNF511, DARS2, ZZZ3, TFPT, VPS16, GAB2, PI4KB, SDHAF1, ID3, CELA1,
NIPBL, CIT, SLC25A28, REXO2, EPSTI1, CDCA3, CNPY2, C3orf38, EIF4E2, OSBP, SLC1A5, KRTAP4-7, MLLT1, NFYA, AMFR, CDC25A, ATIC, KLF7, LRP1, HNRNPD, NSUN4, GOT2, SIVA1, CHAMP1, MCM10,
KRAS, BIRC2, PRAMEF5, TMEM127, ZBTB1, TRMT10C, FPGS, RBM12, PIAS4, SCO2, PSME2, ARMH3, CPT1A, BRD8, CEP55, SLC16A1, OPA1, DPPA3, GABPB1, CCNC, SMARCAL1, API5, MEN1, DNM1, ERCC4,
PIGH, NUP50, NCKAP1L, LST1, STRA13, XRCC1, RPP25L, SETD1B, IKZF1, EFR3A, TAF3, IQCC, GON4L, ATP6V0A2, AP1M1, COL17A1, KMT2A, UROS, TEPSIN, LIN54, PAICS, MYB, CTBP1, RASL10A, MBNL1,
FANCD2, TRIP12, ZC3HC1, GSS, IRF2BP2, UBE2T, DPH5, ZNF143, PNISR, CDK4, SPTSSA, SLC7A1, MSL1, PDS5A, CEP250, ZNF281, SMARCA4, CARM1, H4C12, OVOL2, HEATR5B

Gene set: HB11;19
